epithelial tube branching involved in lung morphogenesis
Rattus norvegicus, Gene Ontology annotations

The process in which a highly ordered sequence of patterning events generates the branched epithelial tubes of the lung, consisting of reiterated combinations of bud outgrowth, elongation, and dichotomous subdivision of terminal units.

Identifier: GO:0060441
Synonyms: lung branching morphogenesis
Parent terms: is a branching morphogenesis of an epithelial tube; part of lung morphogenesis
Child terms with annotated genes: primary lung bud formation (2); bud outgrowth involved in lung branching (4); dichotomous subdivision of terminal units involved in lung branching (3); bud elongation involved in lung branching (7); lateral sprouting involved in lung morphogenesis (2); bud dilation involved in lung branching (1)
Aspect: biological process
Evidence codes: IEA electronic annotation; IEP expression pattern; ISO sequence orthology

Genes annotated directly (8):
- Shh (sonic hedgehog signaling molecule): acts upstream of or within, ISO | involved in, IEP PMID:8769111
- Tbx2 (T-box transcription factor 2): involved in, IEA; ISO
- Bmp4 (bone morphogenetic protein 4): acts upstream of or within, ISO | involved in, IEP PMID:8769111; IEA
- Ctsz (cathepsin Z): involved in, IEA; ISO
- Tmem67 (transmembrane protein 67): involved in, ISO
- Esrp2 (epithelial splicing regulatory protein 2): acts upstream of or within, ISO | involved in, IEA
- Nkx2-1 (NK2 homeobox 1): involved in, ISO
- Esrp1 (epithelial splicing regulatory protein 1): acts upstream of or within, ISO | involved in, IEA

Genes annotated directly: acts upstream of or within, ISO (17):
Foxa1, Ext1, Fgf10, Foxf1, Ctnnb1, Hoxa5, Dag1, Sox2, Sox9, Foxa2, Kras, Rspo2, Lama1, Fgfr2, Hhip, Dlg5, Hmga2

Shown not to apply (2):
- Ctsd (cathepsin D): involved in, ISO
- Ctsl (cathepsin L): involved in, ISO

Further genes annotated to more specific terms (10):
Celsr1, Ctsh, Hhex, Rdh10, Spry1, Spry2, Tmtc3, Tnc, Vangl2, Yap1
